Organism: Mus musculus
Source: Rat Genome Database disease ontology annotations
Evidence codes: EXP inferred from experiment; ISO sequence orthology

Genes annotated directly (22):
- Chrna1 (cholinergic receptor nicotinic alpha 1 subunit): ISO from ClinVar PMID:25741868
- Gldn (gliomedin): ISO from ClinVar PMID:25741868
- Notch1 (notch 1): ISO from ClinVar PMID:16025100
- Trp53 (transformation related protein 53): EXP from CTD PMID:37441092
- Zeb2 (zinc finger E-box binding homeobox 2): ISO from ClinVar PMID:16053902
- Ada (adenosine deaminase): treatment, ISO PMID:25547995
- Cdkn2a (cyclin dependent kinase inhibitor 2A): ISO from CTD PMID:37441092
- Rpl3l (ribosomal protein L3-like): ISO from ClinVar PMID:25741868
- Il15 (interleukin 15): ISO PMID:15072171
- Dnah11 (dynein, axonemal, heavy chain 11): ISO from ClinVar PMID:25741868
- Creld1 (cysteine-rich with EGF-like domains 1): ISO from ClinVar PMID:25741868
- Ace (angiotensin I converting enzyme): ISO PMID:23091417
- Nf2 (neurofibromin 2): ISO from CTD PMID:37441092
- Notch2 (notch 2): ISO from ClinVar PMID:25741868
- Rit1 (Ras-like without CAAX 1): ISO from ClinVar PMID:25049390
- Ptpn11 (protein tyrosine phosphatase, non-receptor type 11): ISO from ClinVar PMID:11704759
- Tnf (tumor necrosis factor): ISO from CTD PMID:2518282
- Ace2 (angiotensin converting enzyme 2): ISO PMID:23091417
- Neb (nebulin): ISO from ClinVar PMID:25741868
- Aars2 (alanyl-tRNA synthetase 2, mitochondrial): ISO from ClinVar PMID:21549344
- Acta1 (actin alpha 1, skeletal muscle): ISO from ClinVar PMID:25741868
- Unc13d (unc-13 homolog D): ISO from ClinVar PMID:14622600

Further genes annotated to more specific terms (3):
- Il10 (interleukin 10)
- Mmp2 (matrix metallopeptidase 2)
- Mmp9 (matrix metallopeptidase 9)

Disease: Pleural Effusion
Presence of fluid in the pleural cavity resulting from excessive transudation or exudation from the pleural surfaces. It is a sign of disease and not a diagnosis in itself.
Identifier: DOID:9005883
Synonyms: Pleural Effusions
Parent terms: is a pleural disease
Child terms with annotated genes: Malignant Pleural Effusions (4)
